Organism: Rattus norvegicus
Source: Gene Ontology annotations
Aspect: cellular component
Evidence codes: IEA electronic annotation; ISO sequence orthology

Genes annotated directly (2):
- Traf2 (Tnf receptor-associated factor 2): part of, IEA; ISO
- Gstp1 (glutathione S-transferase pi 1): part of, IEA; ISO

GO term: TRAF2-GSTP1 complex
A protein complex comprising tumor necrosis factor (TNF) receptor-associated factor 2 (TRAF2) and glutathione S-transferase pi 1 (GSTP1). This complex is thought to disrupt the TNF signaling cascade, thus down-regulating inflammatory responses.
Identifier: GO:0097057
Parent terms: is a protein-containing complex
